Organism: Xenopus tropicalis
Source: Alliance of Genome Resources disease annotations
Evidence codes: IEA electronic annotation

Associated genes (1):
- prok2 (prokineticin 2): implicated via orthology, IEA based on PROK2 (Hsa)

Disease: hypogonadotropic hypogonadism 4 with or without anosmia
A hypogonadotropic hypogonadism that has material basis in heterozygous mutation in the prokineticin-2 gene (PROK2) on chromosome 3p13, sometimes in association with mutation in another gene.
Identifier: DOID:0090077
Synonyms: HH4; Kallmann syndrome 4; PROK2-RELATED CONDITION
Parent terms: is a autosomal dominant disease; is a Kallmann syndrome
